Organism: Mus musculus
Source: miEAA, GO Annotations indirect mature

microRNAs (164):
mmu-let-7b-5p, mmu-miR-101a-3p, mmu-miR-105, mmu-miR-10a-5p, mmu-miR-10b-5p, mmu-miR-1187, mmu-miR-1192, mmu-miR-1195, mmu-miR-1198-5p, mmu-miR-124-3p, mmu-miR-125a-5p, mmu-miR-129-1-3p, mmu-miR-129-2-3p, mmu-miR-129-5p, mmu-miR-139-5p, mmu-miR-141-3p, mmu-miR-143-3p, mmu-miR-144-3p, mmu-miR-145a-5p, mmu-miR-148a-3p, mmu-miR-149-5p, mmu-miR-150-5p, mmu-miR-152-3p, mmu-miR-155-5p, mmu-miR-17-5p,
mmu-miR-181a-5p, mmu-miR-1896, mmu-miR-18a-5p, mmu-miR-1903, mmu-miR-1906, mmu-miR-1930-5p, mmu-miR-1964-5p, mmu-miR-1968-5p, mmu-miR-1971, mmu-miR-1981-5p, mmu-miR-199a-5p, mmu-miR-19a-3p, mmu-miR-19b-3p, mmu-miR-200a-3p, mmu-miR-205-5p, mmu-miR-20a-5p, mmu-miR-214-3p, mmu-miR-216a-5p, mmu-miR-217-5p, mmu-miR-21a-5p, mmu-miR-22-3p, mmu-miR-223-3p, mmu-miR-224-5p, mmu-miR-23a-3p, mmu-miR-23a-5p,
mmu-miR-23b-3p, mmu-miR-26a-5p, mmu-miR-26b-5p, mmu-miR-290a-5p, mmu-miR-291a-5p, mmu-miR-291b-5p, mmu-miR-292a-5p, mmu-miR-297a-5p, mmu-miR-297b-3p, mmu-miR-297b-5p, mmu-miR-297c-5p, mmu-miR-301a-3p, mmu-miR-301b-3p, mmu-miR-3059-5p, mmu-miR-3064-5p, mmu-miR-3069-5p, mmu-miR-3074-2-3p, mmu-miR-3082-5p, mmu-miR-3085-3p, mmu-miR-3087-3p, mmu-miR-3089-5p, mmu-miR-30e-5p, mmu-miR-3108-5p, mmu-miR-3110-5p, mmu-miR-329-3p,
mmu-miR-335-3p, mmu-miR-339-5p, mmu-miR-340-5p, mmu-miR-344d-3p, mmu-miR-344e-3p, mmu-miR-3470a, mmu-miR-3473a, mmu-miR-34a-5p, mmu-miR-34b-5p, mmu-miR-34c-5p, mmu-miR-362-3p, mmu-miR-362-5p, mmu-miR-365-3p, mmu-miR-369-3p, mmu-miR-374b-5p, mmu-miR-376c-3p, mmu-miR-380-5p, mmu-miR-3964, mmu-miR-3971, mmu-miR-410-3p, mmu-miR-421-3p, mmu-miR-425-5p, mmu-miR-449a-5p, mmu-miR-449b, mmu-miR-449c-5p,
mmu-miR-466a-3p, mmu-miR-466a-5p, mmu-miR-466b-3p, mmu-miR-466c-3p, mmu-miR-466d-3p, mmu-miR-466d-5p, mmu-miR-466e-3p, mmu-miR-466e-5p, mmu-miR-466f-3p, mmu-miR-466f-5p, mmu-miR-466h-5p, mmu-miR-466i-3p, mmu-miR-466i-5p, mmu-miR-466j, mmu-miR-466k, mmu-miR-466l-3p, mmu-miR-466l-5p, mmu-miR-466m-3p, mmu-miR-466m-5p, mmu-miR-466n-3p, mmu-miR-466n-5p, mmu-miR-466o-3p, mmu-miR-466p-3p, mmu-miR-466p-5p, mmu-miR-466q,
mmu-miR-467f, mmu-miR-467g, mmu-miR-471-5p, mmu-miR-486a-5p, mmu-miR-494-3p, mmu-miR-495-3p, mmu-miR-499-5p, mmu-miR-504-5p, mmu-miR-509-3p, mmu-miR-5098, mmu-miR-5101, mmu-miR-511-3p, mmu-miR-5114, mmu-miR-5125, mmu-miR-5127, mmu-miR-5135, mmu-miR-532-3p, mmu-miR-541-5p, mmu-miR-568, mmu-miR-665-3p, mmu-miR-669b-5p, mmu-miR-669f-3p, mmu-miR-669m-3p, mmu-miR-669m-5p, mmu-miR-669n,
mmu-miR-670-5p, mmu-miR-682, mmu-miR-687, mmu-miR-696, mmu-miR-706, mmu-miR-709, mmu-miR-743a-3p, mmu-miR-743b-3p, mmu-miR-758-3p, mmu-miR-7a-5p, mmu-miR-7b-5p, mmu-miR-804, mmu-miR-876-5p, mmu-miR-9-5p

microRNA set: protein tyrosine phosphatase activity (GO:0004725)
